antifungal humoral response
Bos taurus, Gene Ontology annotations

An immune response against a fungus mediated through a body fluid. An example of this process is the antifungal humoral response in Drosophila melanogaster.

Identifier: GO:0019732
Parent terms: is a antimicrobial humoral response; is a defense response to fungus
Aspect: biological process
Evidence codes: IEA electronic annotation; IMP mutant phenotype; ISS sequence or structural similarity

Genes annotated directly (3):
- CHGA (chromogranin A): involved in, IMP in interaction with taxon 5141 PMID:12438152
- FAM3A (FAM3 metabolism regulating signaling molecule A): involved in, IEA
- LTF (lactotransferrin): involved in, IEA; ISS in interaction with taxon 5476
